Organism: Xenopus tropicalis
Source: Alliance of Genome Resources disease annotations
Evidence codes: IEA electronic annotation

Associated genes (1):
- mapkapk3 (MAPK activated protein kinase 3): implicated via orthology, IEA based on MAPKAPK3 (Hsa)

Disease: patterned macular dystrophy 3
A patterned macular dystrophy characterized by a 'dry desert land' pattern of the fundus, involving the posterior pole initially and progressing from the temporal fovea to the periphery of the retina developing in the fourth or fifth decade of life that has material basis in heterozygous mutation in the MAPKAPK3 gene on chromosome 3p21.
Identifier: DOID:0060865
Synonyms: MAPKAPK3-RELATED CONDITION; MARTINIQUE CRINKLED RETINAL PIGMENT EPITHELIOPATHY; MDPT3
Parent terms: is a patterned macular dystrophy
